negative regulation of female receptivity
Rattus norvegicus, Gene Ontology annotations

Any process that stops, prevents or reduces the receptiveness of a female to male advances.

Identifier: GO:0007621
Synonyms: down regulation of female receptivity; down-regulation of female receptivity; downregulation of female receptivity
Parent terms: is a regulation of female receptivity
Aspect: biological process
Evidence codes: IMP mutant phenotype; ISO sequence orthology

Genes annotated directly (4):
- Avp (arginine vasopressin): involved in, IMP PMID:16488546
- Avpr1a (arginine vasopressin receptor 1A): involved in, IMP PMID:16488546
- Ppp1r1b (protein phosphatase 1, regulatory (inhibitor) subunit 1B): acts upstream of or within, ISO
- Thrb (thyroid hormone receptor beta): acts upstream of or within, ISO
